Transcription factor: POU4F3 (POU class 4 homeobox 3)
Species: Homo sapiens
Database: DoRothEA, low-confidence levels D and E
Confidence scale: A (highest, curated) to E (lowest, predicted from motifs or co-expression)

Confidence E, positive mode of regulation (397):
ABCA5, ABCA9, ABCC10, ADAT3, ADCY6, AFP, AGA, ALG14, ANAPC5, ANKAR, ANKHD1, ANKHD1-EIF4EBP3, APOBEC3B, APOOL, ARFGEF1, ARHGAP15, ARHGAP22, ARHGEF7, ARMC3, ARPP21, ASCL4, ASIC1, ASIC5, ASNS, ASPH,
ATP6V1H, B3GALNT1, BAZ1A, BCL2L15, BEGAIN, BEX1, BICD1, BLTP3B, BORCS7, BRDT, BRMS1, C17orf78, C1orf162, C5, C6, C9orf78, CA10, CACNA2D3, CAPS2, CARMIL3, CBLN1, CBX6, CCDC68, CCDC83, CCDC91,
CD1E, CD200, CD274, CD84, CDCP2, CDH18, CDH19, CDHR3, CDK2AP1, CDKN3, CDRT15, CEP350, CFHR3, CHN2, CHRNB1, CIB1, CLDN14, CLECL1, CLNK, CNTN1, CNTN5, CNTNAP3B, CNTRL, COBLL1, COL14A1,
COL5A2, COL6A6, COMMD3, COMMD3-BMI1, COX20, COX7A2L, CPSF6, CTBP2, CTNNBL1, CTNND2, CTSV, CXCR5, CYFIP2, CYLC1, CYLD, CYP26B1, CYP51A1, DCAF17, DDR1, DEFB119, DHX57, DIABLO, DLC1, DMD, DMXL1,
DNAAF3, DNAI1, DNAJB2, DNAJC22, DOCK10, DSG3, DSG4, DYRK1B, EEF1E1, EFR3A, EHD4, EIF4EBP2, EIF6, ELAVL4, ELL, ELP1, EML5, EPB41L3, EPHA6, EPHB4, EPM2A, ERF, EXOC1, EYA2, FAM13A,
FAM219A, FAT3, FBXO28, FBXO3, FGF13, FGF5, FGFR2, FMN2, FOXP1, FOXP2, FRMD3, FYB1, GABRR1, GADD45A, GALNT1, GALNT12, GALNT15, GARIN2, GARIN4, GAS2, GBA2, GC, GP2, GPALPP1, GPR158,
GPR161, GPR88, GRIK1, GRIN2A, GRM5, GRWD1, GSE1, GTPBP1, HBS1L, HDAC6, HERC4, HESX1, HMCN1, HMGCR, HORMAD2, HP1BP3, HSPA12A, HSPA8, HSPBAP1, HTR3B, ID2, IDO2, IGFL4, IL33R, IL36R,
IL36RN, INPP4B, INSIG2, IQCF1, ISLR2, ITGB5, ITIH4, ITK, ITSN1, KAAG1, KCNIP4, KCNJ13, KCNV1, KCTD16, KIF20B, KITLG, KLHL23, KLHL3, KLRK1, KRTAP6-1, LAMA1, LGI2, LIPC, LIPG, LMO1,
LMO3, LOXHD1, LRRC61, LRRD1, LTBP1, MAP4K4, MCF2, MCTS1, MDC1, MEIS2, MEPCE, MIF4GD, MITF, MNDA, MPDZ, MRPS22, MRRF, MTAP, MTHFR, MTRES1, MTSS1, MYC, MYLK4, MYRIP, MYT1L,
NABP1, NAPG, NBPF10, NBPF11, NBPF14, NBPF20, NCKAP5L, NCOA1, NCOA2, NEB, NEUROG1, NF1, NHLH1, NIF3L1, NLGN1, NLRP4, NMD3, NOL4, NPAS2, NPVF, NT5DC1, NXT1, OPA3, OPRM1, OR10A6,
OR14I1, OR2L2, OR2L5, OR52N1, OR5B17, OR5K4, PCDH11X, PCDH17, PCDHB6, PCDHGA9, PCED1B, PCM1, PCYT1B, PDE11A, PDE4B, PGBD1, PHACTR1, PHF8, PIEZO2, PIK3CB, PKD1L2, PLA2G2E, PLA2G4E, PLAC9, PLEKHG7,
PLPP1, POMGNT2, POSTN, PPIB, PPP1CB, PPP1R1B, PPP1R1C, PPP3CC, PRIMA1, PROM1, PRR27, PRTG, PSD, PTK2B, PTPRB, PUM2, RABGAP1L, RALGAPB, RCC2, REG1A, RGPD1, RHOBTB3, RIMS1, RIPPLY1, RNASEL,
RNF181, RNF220, RPS19, RPS24, RTL9, RTN4, SALL1, SALL4, SAXO6, SCAMP1, SCAMP4, SCN2A, SCN8A, SCO1, SENP6, SERPINB10, SGIP1, SH3D19, SIX1, SLC10A2, SLC20A2, SLC22A5, SLC25A46, SLC4A8, SLC4A9,
SLC5A12, SLC5A9, SMAD6, SMCO1, SNRPC, SNTB2, SPANXN3, SPCS3, SPG11, SPIDR, SRGN, SRSF10, STAMBPL1, STARD3NL, STAT3, STIM2, SULT1C3, SUN3, SVEP1, SYNE1, SYT14, SYTL2, TAL2, TAS2R1, TAS2R19,
TASOR, TBC1D5, TBX19, TDRD7, TECTA, TEF, TEK, TEX47, TFR2, TGM7, TIPARP, TLN2, TMEM114, TMEM207, TMEM225B, TMEM35B, TPTE2, TRAPPC10, TRAPPC14, TRAPPC3L, TRMT9B, TRPC4, TRPM7, TSGA10, TUBGCP5,
UBA1, UBL7, UGT2B10, USP47, VNN3P, VPS4B, WDR72, ZCWPW1, ZDHHC14, ZFR, ZMIZ1, ZNF222, ZNF284, ZNF385B, ZNF438, ZNF516, ZNF518A, ZNF737, ZNF804A, ZNF93, ZNG1E, ZSCAN22
